JVM2
Homo sapiens, Harmonizome dataset CCLE Cell Line Gene CNV Profiles

disease: leukemia, chronic, B cell (Cell Line Ontology, CLO_0007047)

Set type: cell line
Association: gene-cell line associations by copy number variation of gene across cell lines
Measurement: copy number variation by microarray

High copy number (1):
- CES1P1 (carboxylesterase 1 pseudogene 1)

Low copy number (12):
LINC00487, LEMD1, PROS1, FCGR3A, HSPA7, FCGR2C, FCGR2B, TAOK3, FCGR3B, NR3C2, THSD4, GRIK1
